Organism: Mus musculus
Source: DIANA-TarBase v9

Targets supported by HITS-CLIP (10):
Samtor Echdc1 Sec22b Anxa2 Mtdh Trp53inp1 Suco Ankrd49 Sypl1 Zfp217

microRNA: mmu-miR-8118
